# Estrogen-dependent gene expression

Organism: Rattus norvegicus
Source: Reactome, Enrichment Map gene sets
Note: members projected from human orthologs

Genes (70):
- AC109542.1
- Atf2 (activating transcription factor 2)
- Carm1 (coactivator-associated arginine methyltransferase 1)
- Cbfb (core-binding factor subunit beta)
- Ccnt1 (cyclin T1)
- Cdk9 (cyclin-dependent kinase 9)
- Cited1 (Cbp/p300 interacting transactivator with ED-rich tail 1)
- Crebbp (CREB binding lysine acetyltransferase)
- Ddx5 (DEAD-box helicase 5)
- ENSRNOG00000062927
- ENSRNOG00000066901
- Ep300 (EP300 lysine acetyltransferase)
- Erbb4 (erb-b2 receptor tyrosine kinase 4)
- Esr1 (estrogen receptor 1)
- Fkbp4 (FKBP prolyl isomerase 4)
- Fos (Fos proto-oncogene, AP-1 transcription factor subunit)
- Foxa1 (forkhead box A1)
- Gata3 (GATA binding protein 3)
- Greb1 (growth regulating estrogen receptor binding 1)
- Gtf2a1 (general transcription factor 2A subunit 1)
- Gtf2a2 (general transcription factor 2A subunit 2)
- Gtf2f1 (general transcription factor IIF subunit 1)
- Gtf2f2 (general transcription factor IIF subunit 2)
- H2ab2 (H2A.B variant histone 2)
- H2ac10 (H2A clustered histone 10)
- H2ac18 (H2A clustered histone 18)
- H2ac4 (H2A clustered histone 4)
- H2aj (H2A.J histone)
- H2ax (H2A.X variant histone)
- H2az2 (H2A.Z variant histone 2)
- H2bc1 (H2B clustered histone 1)
- H2bc12 (H2B clustered histone 12)
- H2bc27 (H2B clustered histone 27)
- H3c15 (H3 clustered histone 15)
- H3f3b (H3.3 histone B)
- H4c1 (H4 clustered histone 1)
- Hdac1 (histone deacetylase 1)
- Hist1h2bc
- Hist1h2bo (histone cluster 1 H2B family member O)
- Hist1h2bq (histone cluster 1 H2B family member Q)
- Hsp90aa1 (heat shock protein 90 alpha family class A member 1)
- Hsp90ab1 (heat shock protein 90 alpha family class B member 1)
- Jun (Jun proto-oncogene, AP-1 transcription factor subunit)
- Kat2b (lysine acetyltransferase 2B)
- Kat5 (lysine acetyltransferase 5)
- Kdm1a (lysine demethylase 1A)
- Kdm4b (lysine demethylase 4B)
- LOC120098305 (DNA-directed RNA polymerases I, II, and III subunit RPABC3-like)
- Ncoa1 (nuclear receptor coactivator 1)
- Ncoa3 (nuclear receptor coactivator 3)
- Nr5a2 (nuclear receptor subfamily 5, group A, member 2)
- Nrip1 (nuclear receptor interacting protein 1)
- Pgr (progesterone receptor)
- Polr2a (RNA polymerase II subunit A)
- Polr2b (RNA polymerase II subunit B)
- Polr2c (RNA polymerase II subunit C)
- Polr2d (RNA polymerase II subunit D)
- Polr2e (RNA polymerase II, I and III subunit E)
- Polr2f (RNA polymerase II, I and III subunit F)
- Polr2g (RNA polymerase II subunit G)
- Polr2i (RNA polymerase II subunit I)
- Polr2j (RNA polymerase II subunit J)
- Pou2f1 (POU class 2 homeobox 1)
- Prmt1 (protein arginine methyltransferase 1)
- Ptges3 (prostaglandin E synthase 3)
- Runx1 (RUNX family transcription factor 1)
- Tbp (TATA box binding protein)
- Tle3 (TLE family member 3, transcriptional corepressor)
- Yy1 (YY1 transcription factor)
- Zfp217 (zinc finger protein 217)

Identifier: 10185919
